GO term: tetrapeptide import across plasma membrane
Species: Schizosaccharomyces pombe
Database: Gene Ontology annotations
Description: The directed movement of a tetrapeptide from outside of a cell, across the plasma membrane and into the cytosol.
Identifier: GO:1901583
Synonyms: tetrapeptide membrane transport
Parent terms: is a oligopeptide import across plasma membrane
Aspect: biological process
Evidence codes: IMP mutant phenotype

Genes annotated directly (1):
- isp4 (plasma membrane OPT oligopeptide transmembrane transporter family Isp4): involved in, IMP PMID:22226946; IMP PMID:9643541
